Gene set: pnpt1
Organism: Homo sapiens
Source: Harmonizome dataset GeneRIF Biological Term Annotations
Set type: biological term
Association: gene-biological term associations from literature-supported statements describing functions of genes
Measurement: association by literature curation
polyribonucleotide nucleotidyltransferase 1. The protein encoded by this gene belongs to the evolutionary conserved polynucleotide phosphorylase family comprised of phosphate dependent 3'-to-5' exoribonucleases implicated in RNA processing and degradation. This enzyme is predominantly localized in the mitochondrial intermembrane space and is involved in import of RNA to mitochondria. Mutations in this gene have been associated with combined oxidative phosphorylation deficiency-13 and autosomal recessive nonsyndromic deafness-70. Related pseudogenes are found on chromosomes 3 and 7. [provided by RefSeq, Dec 2012] (NCBI Entrez Gene Database, 87178)

Genes (5):
ERCC1, PNPT1, BSG, PMPCB, HMMR
